BMP6 (Homo sapiens): relations recorded in MSigDB transcription factor motif sets

BMP6 has its expression controlled by GATA1; GATA3; GATA6; HIF1A; LMO2; MAX; MIF; MYC; MYOD1; NF1; REPIN1; RFX1; TCF3; ZEB1.